Organism: Homo sapiens
Source: miEAA, miRWalk GO mature

microRNAs (17):
- hsa-miR-1-3p
- hsa-miR-10a-5p
- hsa-miR-10b-5p
- hsa-miR-126-3p
- hsa-miR-17-5p
- hsa-miR-181b-5p
- hsa-miR-183-5p
- hsa-miR-18a-3p
- hsa-miR-196a-5p
- hsa-miR-26b-5p
- hsa-miR-30c-5p
- hsa-miR-324-3p
- hsa-miR-331-3p
- hsa-miR-335-5p
- hsa-miR-378a-3p
- hsa-miR-877-3p
- hsa-miR-99b-5p

microRNA set: GO0048026 positive regulation of mrna splicing via spliceosome
